# idiopathic CD4-positive T-lymphocytopenia

Organism: Rattus norvegicus
Source: Rat Genome Database disease ontology annotations
Evidence codes: ISO sequence orthology

A lymphopenia that is caused by a reduction of CD4+ T lymphocytes.

Genes annotated directly (1):
- Unc119 (unc-119 lipid binding chaperone): ISO from CTD

Identifier: DOID:3109
Synonyms: CD4+ T lymphocytopenia; CD4+ T-lymphocytopenias; ICL; idiopathic CD4+ T lymphocytopenia; idiopathic CD4 lymphopenia
Parent terms: is a T-Lymphocytopenia
